Organism: Pseudomonas aeruginosa PAO1
Source: Gene Ontology annotations
Aspect: biological process
Evidence codes: IEA electronic annotation

Genes annotated directly (2):
- aprD (alkaline protease secretion ATP-binding protein AprD): involved in, IEA
- hasD (transporter HasD): involved in, IEA

GO term: protein secretion by the type I secretion system
The process in which proteins are secreted into the extracellular milieu via the type I secretion system; secretion occurs in a continuous process without the distinct presence of periplasmic intermediates and does not involve proteolytic processing of secreted proteins.
Identifier: GO:0030253
Synonyms: protein secretion by the TOSS; protein secretion by the type I protein secretion system; type I protein secretion system
Parent terms: is a protein secretion; is a protein transmembrane transport
